Organism: Mus musculus
Source: DIANA-TarBase v9 (part 1 of 3)

Targets supported by HITS-CLIP (8599):
0610030E20Rik, 1110002E22Rik, 1110059G10Rik, 1600012H06Rik, 1600014C10Rik, 1700006A11Rik, 1700010I14Rik, 1700025G04Rik, 1700066M21Rik, 1700123O20Rik, 1810030O07Rik, 2010315B03Rik, 2210408I21Rik, 2310011J03Rik, 2310022A10Rik, 2310022B05Rik, 2310057M21Rik, 2310061I04Rik, 2410002F23Rik, 2410004B18Rik, 2510009E07Rik, 2510039O18Rik, 2700049A03Rik, 2900026A02Rik, 3425401B19Rik,
4833420G17Rik, 4921524J17Rik, 4930503L19Rik, 4930523C07Rik, 4930579G24Rik, 5031439G07Rik, 6030458C11Rik, 6430548M08Rik, 6430571L13Rik, 6820408C15Rik, 9530068E07Rik, 9930111J21Rik2, A1cf, A2m, A530016L24Rik, Aaas, Aacs, Aadac, Aadat, Aagab, Aak1, Aamdc, Aamp, Aar2, Aars1,
Aasdhppt, Aass, Aatf, Aatk, AB124611, Abat, Abca1, Abca2, Abca3, Abca5, Abca6, Abca7, Abca8b, Abcb10, Abcb1b, Abcb6, Abcb7, Abcb9, Abcc1, Abcc10, Abcc2, Abcc3, Abcc4, Abcc5, Abcc8,
Abcc9, Abcd1, Abcd2, Abcd3, Abcd4, Abce1, Abcf1, Abcf2, Abcf3, Abcg1, Abcg2, Abcg3, Abcg8, Abhd10, Abhd11, Abhd12, Abhd13, Abhd14b, Abhd15, Abhd16a, Abhd17b, Abhd17c, Abhd18, Abhd2, Abhd3,
Abhd4, Abhd6, Abhd8, Abi1, Abi2, Abl1, Abl2, Ablim1, Abr, Abraxas1, Abraxas2, Abtb2, AC115631.1, Acaa1a, Acaa1b, Acaa2, Acacb, Acad11, Acad12, Acad8, Acad9, Acadl, Acadm, Acads, Acadsb,
Acadvl, Acap1, Acap2, Acap3, Acat1, Acbd3, Acbd4, Acbd5, Acbd6, Accs, Ace, Acer2, Acer3, Acin1, Ackr1, Ackr3, Ackr5, Acly, Acnat2, Aco1, Aco2, Acod1, Acot1, Acot10, Acot11,
Acot13, Acot7, Acot8, Acox1, Acox2, Acox3, Acp2, Acp3, Acp5, Acp6, Acsbg1, Acsl1, Acsl3, Acsl4, Acsl5, Acsm1, Acsm5, Acss2, Actb, Actg1, Actl6a, Actn1, Actn2, Actn4, Actr10,
Actr1a, Actr1b, Actr2, Actr3, Actr6, Acvr1, Acvr1b, Acvr2a, Acvr2b, Acvrl1, Acy1, Acy3, Adam10, Adam15, Adam17, Adam19, Adam1a, Adam23, Adam4, Adam8, Adam9, Adamts1, Adamts10, Adamts12, Adamts3,
Adamts6, Adamtsl3, Adamtsl4, Adap1, Adap2, Adar, Adarb1, Adck1, Adck5, Adcy1, Adcy5, Adcy6, Adcy7, Adcy8, Adcy9, Adcyap1r1, Add1, Add2, Add3, Adgra2, Adgrb2, Adgre1, Adgre5, Adgrg1, Adgrl1,
Adgrl2, Adh1, Adh5, Adhfe1, Adi1, Adipor1, Adipor2, Adissp, Adk, Adm, Adnp, Adnp2, Ado, Adora1, Adora2a, Adprh, Adprhl1, Adprm, Adprs, Adra2b, Adrb2, Adsl, Adss1, Adss2, Aebp2,
Afap1l1, Afap1l2, Afdn, Aff1, Aff2, Aff3, Aff4, Afg1l, Afg2a, Afg3l1, Afg3l2, Afm, Afmid, Aftph, Agap1, Agap2, Agap3, Agbl5, Aggf1, Agl, Agmat, Agmo, Ago1, Ago3, Ago4,
Agpat1, Agpat2, Agpat3, Agpat4, Agpat5, Agps, Agrn, Agt, Agtpbp1, Agtr1a, Agtrap, Agxt, Agxt2, Ahctf1, Ahcyl1, Ahcyl2, Ahdc1, Ahi1, Ahnak, Ahnak2, Ahr, Ahsa2, Ahsg, AI597479, AI661453,
AI837181, AI987944, Aifm1, Aig1, Aim2, Aimp1, Aimp2, Aip, Ajuba, Ak2, Ak3, Ak4, Ak9, Akap10, Akap11, Akap13, Akap6, Akap7, Akap9, Akirin1, Akirin2, Akna, Akr1a1, Akr1b10, Akr1c18,
Akr1c20, Akr1c6, Akr1d1, Akr1e1, Akt1s1, Akt3, Aktip, Alad, Alas1, Alas2, Alb, Alcam, Aldh16a1, Aldh1a1, Aldh1b1, Aldh1l1, Aldh2, Aldh3a2, Aldh4a1, Aldh5a1, Aldh6a1, Aldh7a1, Aldh8a1, Aldoa, Aldob,
Aldoc, Alg10, Alg11, Alg12, Alg14, Alg2, Alg3, Alg8, Alg9, Alkbh4, Alkbh5, Alkbh7, Alkbh8, Alms1, Alpk2, Alpk3, Alpl, Als2, Als2cl, Alyref, Alyref2, Amacr, Ambp, Ambra1, Amdhd1,
Amer1, Amfr, Amigo2, Ammecr1, Ammecr1l, Amot, Amotl2, Amt, Amy1, Anapc1, Anapc10, Anapc11, Anapc16, Anapc2, Anapc4, Anapc5, Anapc7, Angel1, Angel2, Angpt2, Angptl2, Angptl4, Angptl7, Angptl8, Ank2,
Ank3, Ankfy1, Ankhd1, Ankib1, Ankle2, Ankmy2, Ankra2, Ankrd10, Ankrd11, Ankrd12, Ankrd13a, Ankrd13b, Ankrd13d, Ankrd17, Ankrd27, Ankrd28, Ankrd40, Ankrd44, Ankrd46, Ankrd49, Ankrd50, Ankrd52, Ankrd6, Ankrd63, Ankrd9,
Anks1, Anks1b, Anks3, Anks4b, Anks6, Ankzf1, Anln, Ano10, Ano6, Anp32e, Anpep, Antkmt, Antxr2, Anxa1, Anxa11, Anxa2, Anxa4, Anxa5, Anxa6, Anxa7, Aoc3, Aopep, Aox3, Ap1ar, Ap1b1,
Ap1g1, Ap1g2, Ap1m1, Ap1s1, Ap1s2, Ap1s3, Ap2a1, Ap2a2, Ap2b1, Ap2m1, Ap2s1, Ap3b1, Ap3d1, Ap3m1, Ap3s2, Ap4b1, Ap4e1, Ap5b1, Ap5m1, Ap5z1, Apaf1, Apbb1ip, Apbb2, Apc, Apeh,
Apex1, Apex2, Aph1b, Api5, Apip, Aplf, Apln, Aplp1, Aplp2, Apmap, Apoa1, Apoa5, Apob, Apobec1, Apobec3, Apoe, Apof, Apoh, Apon, App, Appbp2, Appl1, Appl2, Aptx, Aqp1,
Aqp11, Aqp3, Aqp8, Aqr, Ar, Araf, Arap1, Arap2, Arap3, Arb2a, Arc, Arcn1, Arel1, Arf1, Arf2, Arf3, Arf4, Arf5, Arfgap2, Arfgef1, Arfgef2, Arfip1, Arfip2, Arfrp1, Arglu1,
Arhgap1, Arhgap10, Arhgap11a, Arhgap12, Arhgap15, Arhgap18, Arhgap19, Arhgap20, Arhgap21, Arhgap22, Arhgap23, Arhgap24, Arhgap25, Arhgap26, Arhgap27, Arhgap29, Arhgap30, Arhgap31, Arhgap35, Arhgap4, Arhgap45, Arhgap5, Arhgap9, Arhgdia, Arhgdib,
Arhgef1, Arhgef10, Arhgef10l, Arhgef11, Arhgef12, Arhgef15, Arhgef17, Arhgef18, Arhgef19, Arhgef2, Arhgef26, Arhgef3, Arhgef40, Arhgef6, Arhgef7, Arid1a, Arid1b, Arid2, Arid3b, Arid4a, Arid4b, Arid5a, Arid5b, Ark2n, Arl1,
Arl10, Arl13b, Arl14ep, Arl2, Arl2bp, Arl4a, Arl4c, Arl5a, Arl5b, Arl5c, Arl6ip1, Arl6ip4, Arl6ip5, Arl6ip6, Arl8b, Armc1, Armc10, Armc2, Armc7, Armc8, Armcx1, Armcx2, Armcx4, Armcx5, Armh3,
Armh4, Arnt, Arpc1a, Arpc1b, Arpc2, Arpc4, Arpc5, Arpc5l, Arpin, Arpp19, Arpp21, Arrb1, Arrdc1, Arrdc3, Arrdc4, Arsa, Arsb, Art1, Art2b, Arv1, As3mt, Asah1, Asah2, Asap1, Asb13,
Asb15, Asb2, Asb3, Asb6, Asb7, Asb8, Ascc2, Ascc3, Ascl2, Asf1a, Asf1b, Asgr1, Ash1l, Ash2l, Asl, Asns, Asnsd1, Aspdh, Asph, Aspm, Aspscr1, Asrgl1, Ass1, Aste1, Astn2,
Asxl1, Asxl2, Atad1, Atad2, Atad2b, Atad3a, Atad5, Ate1, Atf1, Atf2, Atf3, Atf4, Atf6, Atf6b, Atf7, Atf7ip, Atg101, Atg12, Atg13, Atg14, Atg16l1, Atg2a, Atg2b, Atg4b, Atg5,
Atg7, Atg9a, Atl2, Atl3, Atm, Atmin, Atosa, Atosb, Atp10a, Atp11a, Atp11b, Atp11c, Atp13a1, Atp13a2, Atp13a3, Atp1a1, Atp1a2, Atp1b1, Atp23, Atp2a1, Atp2a2, Atp2a3, Atp2b1, Atp2b2, Atp2b4,
Atp2c1, Atp5f1a, Atp5f1c, Atp5f1d, Atp5if1, Atp5mc1, Atp5mc3, Atp5me, Atp5mj, Atp5pb, Atp5po, Atp6ap1, Atp6ap2, Atp6v0a1, Atp6v0a2, Atp6v0b, Atp6v1a, Atp6v1b2, Atp6v1c1, Atp6v1d, Atp6v1e1, Atp6v1f, Atp6v1h, Atp7a, Atp8a1,
Atp8a2, Atp8b2, Atp8b4, Atp9a, Atp9b, Atpsckmt, Atr, Atraid, Atrip, Atrn, Atrnl1, Atrx, Atxn1, Atxn10, Atxn1l, Atxn2, Atxn2l, Atxn7, Atxn7l1, Atxn7l2, Atxn7l3, Atxn7l3b, AU022252, AU040320, Auh,
Aup1, Aurka, Aurkaip1, Aurkb, Avl9, Avpr1a, Axin2, Axl, Azgp1, Azi2, Azin1, B230219D22Rik, B2m, B3galnt2, B3galt6, B3gat1, B3glct, B3gnt2, B3gnt3, B3gnt7, B4galnt1, B4galt1, B4galt3, B4galt4, B4galt5,
B4galt6, B4galt7, B4gat1, B9d2, Baat, Babam1, Babam2, Bace1, Bach1, Bach2, Bag2, Bag3, Bag4, Bag5, Bag6, Bahcc1, Bahd1, Bak1, Bambi, Banf1, Bap1, Bard1, Bax, Baz1a, Baz1b,
Baz2a, Baz2b, Bbc3, Bbip1, Bbox1, Bbs10, Bbs2, Bbs5, Bbs9, Bbx, BC004004, BC005537, BC031181, BC035044, Bcam, Bcap31, Bcar3, Bcas2, Bcas3, Bcat1, Bcat2, Bche, Bckdha, Bckdhb, Bckdk,
Bcl10, Bcl11b, Bcl2l1, Bcl2l11, Bcl2l13, Bcl2l14, Bcl2l2, Bcl3, Bcl6, Bcl7a, Bcl7b, Bcl9, Bcl9l, Bclaf1, Bclaf3, Bcor, Bcorl1, Bcr, Bdh1, Bdp1, Becn1, Bend4, Best3, Bet1, Bet1l,
Bfar, Bgn, Bhlhe40, Bhlhe41, Bhmt, Bhmt2, Bicc1, Bicd1, Bicd2, Bicral, Bik, Bin1, Bin2, Bin3, Birc2, Birc3, Birc6, Bkgd, Blcap, Blk, Blm, Blmh, Bloc1s4, Bloc1s5, Bloc1s6,
Bltp1, Bltp2, Bltp3a, Bltp3b, Blzf1, Bmal1, Bmf, Bmp1, Bmp2k, Bmpr1a, Bmpr2, Bms1, Bnip1, Bnip2, Bnip3, Bnip5, Bod1l, Bora, Borcs6, Bphl, Bpnt1, Bpnt2, Bptf, Braf, Brap,
Brat1, Brca1, Brcc3, Brd1, Brd10, Brd2, Brd3, Brd4, Brd7, Brd8, Brdt, Brf2, Bri3bp, Brip1, Brix1, Brk1, Brms1l, Brpf1, Brpf3, Brwd1, Brwd3, Bscl2, Bsdc1, Bsg, Bsn,
Btaf1, Btbd1, Btbd19, Btbd3, Btbd6, Btbd7, Btbd8, Btbd9, Btd, Btf3l4b, Btg1, Btg2, Btk, Btla, Btrc, Bub1, Bub1b, Bub3, Bud13, Bud31, Bzw1, Bzw2, C030006K11Rik, C1d, C1galt1,
C1galt1c1, C1qb, C1qbp, C1qc, C1ql3, C1qtnf1, C1rl, C1s1, C2cd2, C2cd3, C3, C330018D20Rik, C4b, C5ar1, C6, C87436, C8a, C8b, C8g, C9, C9orf72, Ca12, Ca14, Ca3, Ca8,
Caap1, Cab39, Cab39l, Cabin1, Cables2, Cacfd1, Cacna1a, Cacna1c, Cacna1d, Cacna1e, Cacna2d1, Cad, Cadm1, Cage1, Calb1, Calcoco1, Calcrl, Cald1, Calhm5, Calm1, Calm2, Calm3, Calr, Calr3, Calu,
Camk1d, Camk2a, Camk2b, Camk2d, Camk2g, Camk2n1, Camkk2, Camsap1, Camsap2, Camta1, Camta2, Cand1, Cand2, Cant1, Canx, Cap1, Cap2, Capg, Capn1, Capn10, Capn15, Capn2, Capn7, Capn8, Capns1,
Caprin1, Capza1, Capza2, Capzb, Card10, Card11, Card19, Carm1, Cars1, Casc3, Casd1, Cask, Caskin2, Casp1, Casp4, Casp6, Casq2, Cast, Castor1, Castor2, Casz1, Cat, Cav1, Cav2, Cavin2,
Cbarp, Cbfa2t2, Cbfb, Cbl, Cblb, Cbll1, Cbln4, Cbr2, Cbr4, Cbs, Cbx4, Cbx5, Cbx6, Cbx7, Cbx8, Cc2d1a, Cc2d1b, Ccar1, Ccar2, Ccbe1, Ccdc117, Ccdc120, Ccdc126, Ccdc127, Ccdc137,
Ccdc14, Ccdc141, Ccdc18, Ccdc181, Ccdc186, Ccdc22, Ccdc25, Ccdc28a, Ccdc28b, Ccdc32, Ccdc47, Ccdc50, Ccdc59, Ccdc6, Ccdc66, Ccdc69, Ccdc71, Ccdc71l, Ccdc80, Ccdc82, Ccdc88a, Ccdc88b, Ccdc9, Ccdc90b, Ccdc91,
Ccdc93, Ccdc97, Ccdc9b, Ccl1, Ccl2, Ccl22, Ccl3, Ccl4, Ccl6, Ccl7, Ccl9, Ccm2, Ccn1, Ccn3, Ccna2, Ccnb1, Ccnc, Ccnd1, Ccnd2, Ccnd3, Ccndbp1, Ccne1, Ccne2, Ccnf, Ccng1,
Ccng2, Ccnh, Ccni, Ccnj, Ccnjl, Ccnk, Ccnl1, Ccnl2, Ccnq, Ccnt1, Ccnt2, Ccny, Ccp110, Ccpg1, Ccr1, Ccr4, Ccr5, Ccr6, Ccr7, Ccs, Ccsap, Ccser2, Cct2, Cct3, Cct4,
Cct5, Cct6a, Cct7, Cct8, Cd101, Cd14, Cd151, Cd160, Cd164, Cd180, Cd200, Cd200r1, Cd226, Cd27, Cd274, Cd28, Cd2ap, Cd2bp2, Cd300a, Cd300c2, Cd300ld, Cd300lg, Cd302, Cd320, Cd34,
Cd36, Cd37, Cd38, Cd3d, Cd3e, Cd3g, Cd4, Cd40lg, Cd44, Cd46, Cd47, Cd48, Cd5, Cd52, Cd53, Cd55, Cd59a, Cd59b, Cd5l, Cd6, Cd63, Cd68, Cd72, Cd79b, Cd80,
Cd81, Cd82, Cd83, Cd84, Cd8a, Cd9, Cd93, Cd99l2, Cdadc1, Cdan1, Cdc123, Cdc14a, Cdc14b, Cdc16, Cdc20, Cdc23, Cdc25b, Cdc27, Cdc34, Cdc34b, Cdc37, Cdc37l1, Cdc40, Cdc42, Cdc42bpb,
Cdc42ep1, Cdc42ep2, Cdc42ep5, Cdc42se1, Cdc42se2, Cdc45, Cdc50a, Cdc5l, Cdc6, Cdc7, Cdc73, Cdca2, Cdca4, Cdca7, Cdca7l, Cdca8, Cdh1, Cdh13, Cdh2, Cdh8, Cdhr5, Cdin1, Cdip1, Cdipt, Cdk1,
Cdk11b, Cdk12, Cdk13, Cdk14, Cdk16, Cdk17, Cdk18, Cdk19, Cdk2, Cdk2ap2, Cdk4, Cdk5r1, Cdk5r2, Cdk5rap3, Cdk9, Cdkal1, Cdkl5, Cdkn1a, Cdkn2c, Cdo1, Cdon, Cds1, Cds2, Cdt1, Cdv3,
Cdyl, Cebpa, Cebpb, Cebpg, Cebpz, Cecr2, Cela1, Celf1, Celf2, Celf5, Celsr1, Celsr3, Cemip, Cemip2, Cenpa, Cenpb, Cenpe, Cenpf, Cenph, Cenpi, Cenpl, Cenpq, Cenpt, Cenpx, Cep104,
Cep120, Cep131, Cep135, Cep15, Cep152, Cep170, Cep170b, Cep192, Cep20, Cep290, Cep295, Cep350, Cep41, Cep43, Cep55, Cep57, Cep68, Cep85, Cep85l, Cep95, Cep97, Cept1, Cerk, Cers2, Cers5,
Cers6, Cert1, Ces1b, Ces1c, Ces1f, Ces2a, Ces3a, Ces3b, Cetn2, Cetn3, Cfap144, Cfap20, Cfap36, Cfap410, Cfap68, Cfap97, Cfdp1, Cfhr1, Cfhr2, Cfl1, Cfl2, Cflar, Cfp, Cgas, Cggbp1,
Cgnl1, Ch25h, Chac1, Chaf1a, Champ1, Chchd10, Chchd3, Chchd4, Chd1, Chd1l, Chd2, Chd3, Chd4, Chd6, Chd7, Chd8, Chd9, Chdh, Chek1, Cherp, Chfr, Chic1, Chic2, Chid1, Chka,
Chkb, Chm, Chml, Chmp1a, Chmp1b, Chmp1b2, Chmp2a, Chmp2b, Chmp3, Chmp4b, Chmp5, Chmp6, Chmp7, Chn2, Chordc1, Chp1, Chpf, Chpt1, Chrm4, Chst13, Chst14, Chst15, Chsy1, Chsy3, Chtf8,
Chuk, Churc1, Ciao1, Ciao2a, Ciapin1, Cib1, Cibar1, Cideb, Cinp, Cip2a, Cisd1, Cisd2, Cish, Cit, Cited2, Ckap2, Ckap2l, Ckap5, Ckb, Cks1b, Clasp1, Clasp2, Clcc1, Clcf1, Clcn2,
Clcn3, Clcn4, Clcn5, Clcn7, Clcnkb, Cldn1, Cldn12, Cldn2, Cldn3, Cldn4, Cldnd1, Clec12a, Clec14a, Clec16a, Clec2d, Clec2g, Clec2i, Clec4a1, Clec4d, Clec4f, Clec4g, Clec4n, Clic1, Clic4, Clip1,
Clip2, Clk1, Clk2, Clk3, Clk4, Clmn, Cln3, Cln5, Cln6, Cln8, Clns1a, Clock, Clp1, Clpb, Clptm1, Clptm1l, Clpx, Clspn, Clstn1, Clu, Cluh, Clvs1, Clybl, Cmah, Cmas,
Cmc4, Cmip, Cmklr1, Cmpk1, Cmpk2, Cmtm4, Cmtm6, Cmtm7, Cmtr1, Cmtr2, Cmya5, Cnbp, Cnep1r1, Cnih1, Cnksr2, Cnksr3, Cnn2, Cnn3, Cnnm3, Cnnm4, Cnot1, Cnot10, Cnot11, Cnot4, Cnot6,
Cnot6l, Cnot7, Cnot8, Cnot9, Cnp, Cnppd1, Cnpy3, Cnr1, Cnr2, Cnst, Cntln, Cntn1, Cntnap1, Cntrl, Cntrob, Coa5, Coa7, Coasy, Cobl, Cobll1, Cog1, Cog2, Cog3, Cog4, Cog5,
Cog6, Cog7, Cog8, Col14a1, Col15a1, Col17a1, Col18a1, Col1a1, Col1a2, Col3a1, Col4a1, Col4a2, Col4a5, Col5a1, Col6a1, Col6a3, Col6a6, Colec10, Colec12, Colgalt1, Colq, Commd1, Commd2, Commd7, Commd8,
Commd9, Comt, Cop1, Copa, Copb1, Copb2, Cope, Copg1, Copg2, Cops2, Cops3, Cops4, Cops5, Cops6, Cops7a, Cops7b, Cops8, Copz1, Coq10a, Coq10b, Coq2, Coq3, Coq4, Coq5, Coq6,
Coq8a, Corin, Coro1a, Coro1c, Coro2a, Coro6, Coro7, Cotl1, Cox10, Cox11, Cox15, Cox18, Cox4i1, Cox5a, Cox5b-ps, Cox6b1, Cox6b2, Cox7a2, Cox8a, Coxfa4, Cp, Cpb2, Cpd, Cpe, Cpeb2,
Cpeb3, Cpeb4, Cped1, Cplane1, Cpm, Cpn1, Cpn2, Cpne1, Cpne2, Cpne3, Cpped1, Cpq, Cps1, Cpsf1, Cpsf2, Cpsf3, Cpsf4, Cpsf6, Cpt1a, Cpt1b, Cpt2, Cptp, Cr1l, Cramp1, Crat,
Crbn, Crcp, Creb1, Creb3, Creb3l2, Creb3l3, Creb5, Crebbp, Crebl2, Crebrf, Crebzf, Creld1, Creld2, Crem, Crhr2, Crim1, Crip2, Cript, Crk, Crkl, Crlf2, Crlf3, Crls1, Crnkl1, Crot,
Crtam, Crtc1, Crtc3, Cry1, Cry2, Cryab, Crybg1, Crybg3, Cryz, Cs, Csad, Csde1, Cse1l, Csf1, Csf1r, Csf2ra, Csgalnact2, Csk, Csmd1, Csnk1a1, Csnk1d, Csnk1e, Csnk1g1, Csnk1g2, Csnk1g3,
Csnk2a1, Csnk2a2, Csnk2b, Cspp1, Csrnp1, Csrnp3, Csrp1, Cst3, Cstb, Cstf1, Cstf2, Cstf2t, Cstf3, Ctbp1, Ctc1, Ctcf, Ctdnep1, Ctdp1, Ctdsp2, Ctdspl, Ctdspl2, Ctf1, Cth, Ctif, Ctla4,
Ctnna1, Ctnnal1, Ctnnb1, Ctnnbl1, Ctnnd1, Ctnnd2, Ctns, Ctps1, Ctr9, Ctsa, Ctsb, Ctsc, Ctsd, Ctsf, Ctsh, Ctsl, Ctso, Ctss, Ctsw, Ctsz, Cttnbp2, Cttnbp2nl, Cuedc1, Cuedc2, Cul1,
Cul2, Cul3, Cul4a, Cul4b, Cul5, Cul7, Cuta, Cux1, Cux2, Cwc15, Cwc22, Cwc25, Cwf19l2, Cx3cl1, Cx3cr1, Cxcl10, Cxcl12, Cxcl9, Cxcr3, Cxcr4, Cxcr5, Cxcr6, Cxxc5, Cyb561, Cyb561a3,
Cyb5a, Cyb5b, Cyb5r1, Cyb5r3, Cyba, Cybb, Cybc1, Cyc1, Cyfip1, Cyfip2, Cyld, Cyp11a1, Cyp1a2, Cyp20a1, Cyp26a1, Cyp26b1, Cyp27a1, Cyp2a12, Cyp2a5, Cyp2b10, Cyp2c29, Cyp2c50, Cyp2c67, Cyp2c68, Cyp2c70,
Cyp2d22, Cyp2d26, Cyp2d9, Cyp2e1, Cyp2f2, Cyp2j5, Cyp2s1, Cyp3a11, Cyp3a13, Cyp3a25, Cyp4a10, Cyp4a12b, Cyp4a14, Cyp4b1, Cyp4f13, Cyp4f14, Cyp4f15, Cyp4v3, Cyp51, Cyp7b1, Cyp8b1, Cyria, Cyrib, Cysltr1, Cystm1,
Cyth2, Cyth3, Cyth4, Cyyr1, D16Ertd472e, D17H6S53E, D2hgdh, D430041D05Rik, D5Ertd579e, D630003M21Rik, D630039A03Rik, D630045J12Rik, Daam1, Dab1, Dab2, Dab2ip, Dach1, Dact1, Dad1, Dag1, Dalrd3, Dap, Dap3, Dapk1, Dapk3,
Dapl1, Dars1, Dars2, Daxx, Dazap2, Dbf4, Dbi, Dbn1, Dbndd2, Dbnl, Dbp, Dbt, Dcaf1, Dcaf10, Dcaf12, Dcaf15, Dcaf17, Dcaf5, Dcaf6, Dcaf7, Dcaf8, Dcakd, Dcbld1, Dcbld2, Dck,
Dclre1b, Dclre1c, Dcn, Dcp2, Dctn1, Dctn2, Dctn4, Dctn5, Dctn6, Dctpp1, Dcun1d1, Dcun1d2, Dcun1d3, Dcun1d4, Dcun1d5, Dcxr, Ddah1, Ddb1, Ddb2, Ddc, Ddhd1, Ddhd2, Ddi2, Ddit4, Ddost,
Ddr1, Ddt, Ddx1, Ddx10, Ddx11, Ddx17, Ddx19a, Ddx19b, Ddx20, Ddx21, Ddx23, Ddx24, Ddx27, Ddx39a, Ddx39b, Ddx3y, Ddx42, Ddx46, Ddx47, Ddx5, Ddx50, Ddx54, Ddx55, Ddx56, Ddx6,
Decr1, Decr2, Dedd, Def6, Def8, Degs1, Dek, Dele1, Dennd10, Dennd11, Dennd1b, Dennd2b, Dennd2c, Dennd2d, Dennd4a, Dennd4b, Dennd4c, Dennd5a, Dennd5b, Dennd6a, Dennd6b, Denr, Depdc1b, Depdc5, Depdc7,
Depp1, Deptor, Dera, Derl1, Derl2, Des, Desi1, Desi2, Dffa, Dgat2, Dgcr2, Dgcr8, Dgka, Dgkd, Dgke, Dgkg, Dgkh, Dgkq, Dgkz, Dglucy, Dhcr24, Dhcr7, Dhdds, Dhdh, Dhodh,
Dhps, Dhrs1, Dhrs13, Dhrs3, Dhrs4, Dhrs7, Dhrs7b, Dhrs9, Dhtkd1, Dhx15, Dhx16, Dhx29, Dhx30, Dhx32, Dhx33, Dhx34, Dhx35, Dhx36, Dhx37, Dhx38, Dhx40, Dhx57, Dhx58, Dhx8, Dhx9,
Diablo, Diaph1, Diaph2, Diaph3, Dicer1, Dido1, Dip2a, Dip2b, Dip2c, Dipk1a, Dipk2a, Dis3, Dis3l, Disp1, Dkc1, Dlat, Dlc1, Dld, Dlg2, Dlg3, Dlgap4, Dlgap5, Dll1, Dll4, Dlst,
Dmac2, Dmac2l, Dmap1, Dmd, Dmgdh, Dmpk, Dmtf1, Dmtn, Dmwd, Dmxl1, Dmxl2, Dna2, Dnaaf10, Dnaaf2, Dnaaf5, Dnaaf9, Dnah7a, Dnaja1, Dnaja2, Dnaja4, Dnajb1, Dnajb11, Dnajb12, Dnajb14, Dnajb2,
Dnajb4, Dnajb5, Dnajc1, Dnajc10, Dnajc11, Dnajc13, Dnajc14, Dnajc15, Dnajc16, Dnajc18, Dnajc19, Dnajc2, Dnajc25, Dnajc3, Dnajc30, Dnajc5, Dnajc8, Dnase1l3, Dnlz, Dnm1, Dnm1l, Dnm2, Dnmbp, Dnmt1, Dnmt3a,
Dnpep, Dnttip1, Dnttip2, Dock1, Dock10, Dock11, Dock2, Dock4, Dock5, Dock6, Dock7, Dock8, Dock9, Dok2, Dok4, Dok7, Dolk, Dolpp1, Dop1a, Dop1b, Dot1l, Dpagt1, Dpep2, Dpf2, Dph2,
Dph5, Dph6, Dpm1, Dpm3, Dpp3, Dpp4, Dpp8, Dpp9, Dpy19l1, Dpy19l3, Dpy19l4, Dpy30, Dpyd, Dpys, Dpysl2, Dpysl3, Dr1, Dram1, Dram2, Drc8, Drd1, Drg1, Dsc2, Dsel, Dsg2,
Dsp, Dst, Dstyk, Dtd2, Dtl, Dtna, Dtnbp1, Dtx2, Dtx3, Dtx3l, Dtymk, Dus1l, Dus2, Dus4l, Dusp1, Dusp10, Dusp11, Dusp16, Dusp18, Dusp2, Dusp22, Dusp3, Dusp4, Dusp5, Dusp6,
Dusp7, Dusp8, Dusp9, Dut, Dvl1, Dym, Dync1h1, Dync1i2, Dync1li1, Dync1li2, Dync2h1, Dynll2, Dynlt3, Dyrk1a, Dyrk1b, Dyrk2, Dyrk3, Dysf, Dzip3, E130308A19Rik, E2f2, E2f3, E2f4, E2f6, E2f7,
E2f8, E4f1, Eapp, Ebi3, Ebna1bp2, Ebpl, Ecd, Ece1, Ech1, Echdc1, Echdc2, Echdc3, Eci1, Ecm1, Ecpas, Ecsit, Eda2r, Edc3, Edc4, Edem1, Edem2, Edem3, Edf1, Ednrb, Edrf1,
Eea1, Eed, Eef1a1, Eef1a2, Eef1akmt1, Eef1akmt2, Eef1b2, Eef1e1, Eef1g, Eef2, Eef2k, Eefsec, Eeig1, Efcab14, Efhd2, Efl1, Efna1, Efna5, Efnb1, Efnb2, Efr3a, Eftud2, Egfl7, Egflam, Egfr,
Egln1, Egln2, Egln3, Egr1, Egr2, Egr3, Ehbp1, Ehbp1l1, Ehd1, Ehd2, Ehd3, Ehd4, Ehhadh, Ehmt1, Ehmt2, Ei24, Eid1, Eid2b, Eif1a, Eif1b, Eif2a, Eif2ak1, Eif2ak4, Eif2b1, Eif2b2,
Eif2b3, Eif2b5, Eif2s1, Eif2s3y, Eif3a, Eif3b, Eif3c, Eif3d, Eif3f, Eif3g, Eif3h, Eif3i, Eif3k, Eif3l, Eif4a2, Eif4a3, Eif4b, Eif4e, Eif4e2, Eif4ebp1, Eif4ebp2, Eif4enif1, Eif4g1, Eif4g2, Eif4g3,
Eif4h, Eif5, Eif5a, Eif5a2, Eif5b, Eif6, Eipr1, Elac1, Elac2, Elavl1, Elf1, Elf2, Elf4, Elfn2, Elk1, Elk3, Elk4, Ell, Ell2, Elmo1, Elmo2, Elmod1, Elmod2, Eloa, Eloc,
Elovl2, Elovl3, Elovl5, Elovl6, Elp1, Elp3, Elp4, Elp5, Emb, Emc1, Emc10, Emc2, Emc3, Emc6, Emc7, Emc8, Emc9, Emd, Eme2, Emg1, Emilin2, Eml2, Eml3, Eml4, Eml5,
Eml6, Emp1, Emsy, En2, Enah, Enc1, Endod1, Eng, Enho, Eno1, Eno1b, Eno2, Eno3, Enox2, Enpep, Enpp1, Enpp2, Enpp4, Ensa, Entpd5, Entpd6, Entpd7, Entpd8, Entr1, Entrep1,
Entrep3, Eny2, Eogt, Eola1, Ep300, Ep400, Epas1, Epb41, Epb41l1, Epb41l5, Epc1, Epc2, Epdr1, Epg5, Epha2, Epha3, Epha5, Ephb1, Ephb4, Ephx1, Ephx2, Ephx4, Epm2aip1, Epn1, Eppk1,
Eprs1, Eps15, Eps8, Eral1, Erap1, Erbb3, Erbin, Erc1, Erc2, Ercc2, Ercc3, Ercc5, Ercc6, Ercc6l, Ercc6l2, Erg28, Ergic1, Ergic2, Ergic3, Erhrt-ps, Eri1, Erich1, Erlin1, Erlin2, Ermp1,
Ern1, Ero1a, Ero1b, Erp29, Erp44, Errfi1, Esco1, Esd, Esf1, Espl1, Espn, Esr1, Esrp2, Esrra, Esyt1, Esyt2, Etf1, Etfa, Etfb, Etfdh, Etfrf1, Ethe1, Etnk1, Etnk2, Etnppl,
Ets1, Ets2, Etv3, Etv6, Eva1a, Eva1b, Evi2, Evi5, Evi5l, Evl, Ewsr1, Exd2, Exo1, Exo5, Exoc1, Exoc2, Exoc3, Exoc4, Exoc5, Exoc6, Exoc7, Exoc8, Exog, Exosc1, Exosc10,
Exosc2, Exosc3, Exosc7, Exosc8, Exosc9, Exph5, Ext1, Ext2, Extl3, Eya3, Eya4, Ezh1, Ezh2, Ezr, F10, F11, F11r, F12, F13a1, F2, F2r, F7, F8a, F9, Faah,
Faap20, Faap24, Fabp7, Fadd, Fads1, Fads2, Fads6, Faf1, Faf2, Fah, Fahd1, Faim, Faim2, Fam107b, Fam110c, Fam111a, Fam114a1, Fam114a2, Fam117a, Fam117b, Fam120a, Fam120b, Fam124a, Fam131a, Fam133b,
Fam135a, Fam135b, Fam13a, Fam13b, Fam149a, Fam149b, Fam161b, Fam162a, Fam168a, Fam168b, Fam171a1, Fam171a2, Fam174a, Fam174b, Fam174c, Fam185a, Fam193a, Fam193b, Fam199x, Fam204a, Fam20a, Fam20b, Fam20c, Fam219a, Fam219b,
Fam222b, Fam234b, Fam241a, Fam25a, Fam32a, Fam3c, Fam43a, Fam53b, Fam53c, Fam72a, Fam76b, Fam78a, Fam8a1, Fam91a1, Fam98a, Fam98b, Fam98c, Fan1, Fancb, Fancd2, Fanci, Fancl, Far1, Farp2, Farsa,
Farsb, Fas, Fasl, Fasn, Fastk, Fastkd1, Fastkd2, Fastkd3, Fastkd5, Fat1, Fau, Fbh1, Fblim1, Fbp1, Fbrs, Fbrsl1, Fbxl12, Fbxl14, Fbxl17, Fbxl18, Fbxl19, Fbxl20, Fbxl22, Fbxl3, Fbxl5,
Fbxl6, Fbxo10, Fbxo11, Fbxo21, Fbxo22, Fbxo25, Fbxo28, Fbxo3, Fbxo30, Fbxo32, Fbxo33, Fbxo38, Fbxo40, Fbxo45, Fbxo7, Fbxo8, Fbxw11, Fbxw17, Fbxw2, Fbxw5, Fbxw7, Fbxw8, Fbxw9, Fcgr1, Fcgr2b,
Fcho1, Fcho2, Fchsd2, Fcrl2, Fcsk, Fdx1, Fdxacb1, Fdxr, Fech, Fem1a, Fem1b, Fem1c, Fen1, Fer, Fermt2, Fermt3, Ferry3, Fetub, Fez2, Ffar2, Fga, Fgd2, Fgd3, Fgd4, Fgd5,
Fgd6, Fgf1, Fgf16, Fgf2, Fgfr1op2, Fgg, Fggy, Fgl1, Fgl2, Fh1, Fhip1a, Fhip1b, Fhip2a, Fhip2b, Fhl3, Fhod3, Fibp, Ficd, Fig4, Fign, Fignl1, Filip1, Fip1l1, Firrm, Fis1,
Fitm1, Fkbp11, Fkbp15, Fkbp1a, Fkbp1b, Fkbp2, Fkbp3, Fkbp4, Fkbp5, Fkbp8, Fkbp9, Fkbpl, Fkrp, Fktn, Flad1, Flcn, Fli1, Flii, Flna, Flnb, Flnc, Flot1, Flot2, Flrt2, Flt1,
Flt3l, Flt4, Flvcr2, Flywch1, Fmn1, Fmn2, Fmnl1, Fmnl2, Fmnl3, Fmo1, Fmo2, Fmo4, Fmo5, Fmr1, Fn1, Fn3krp, Fnbp1, Fnbp1l, Fnbp4, Fndc3a, Fndc3b, Fndc5, Fnip1, Fnip2, Fnta,
Fntb, Focad, Fosb, Fosl1, Fosl2, Foxj2, Foxj3, Foxk2, Foxn2, Foxn3, Foxo1, Foxo3, Foxp1, Foxq1, Foxred1, Fra10ac1, Frat2, Frem2, Frg1, Frmd4b, Frmd5, Frmd6, Frmd8, Frrs1, Frrs1l,
Frs2, Fryl, Fsbp, Fscn1, Fsd1, Fsd1l, Ftcd, Fth1, Fto, Ftsj1, Ftsj3, Fubp1, Fubp3, Fuca1, Fuca2, Fundc1, Fundc2, Furin, Fus, Fut9, Fuz, Fxn, Fxr1, Fxyd1, Fxyd5,
Fyco1, Fyn, Fyttd1, Fzd5, Fzd6, Fzr1, G2e3, G3bp1, G3bp2, G6pc1, G6pdx, Gaa, Gab2, Gabarap, Gabarapl1, Gabbr1, Gabbr2, Gabpa, Gabpb1, Gabpb2, Gabra1, Gabra2, Gabrb3, Gabrg3, Gadd45a,
Gadd45g, Gadd45gip1, Galc, Gale, Galk1, Galk2, Galnt1, Galnt11, Galnt2, Galnt3, Galnt7, Gamt, Gan, Ganab, Ganc, Gapvd1, Gar1, Garem1, Garre1, Gars1, Gart, Gas2l1, Gas2l3, Gas6, Gas7,
Gask1b, Gata4, Gata6, Gatad1, Gatad2a, Gatad2b, Gatc, Gatd1, Gatm, Gba1, Gba2, Gbe1, Gbf1, Gbp2, Gbp2b, Gbp4, Gbp5, Gbp7, Gbp9, Gca, Gcat, Gcc2, Gcdh, Gcfc2, Gcgr,
Gch1, Gck, Gckr, Gclc, Gclm, Gcn1, Gcnt1, Gcnt2, Gcsh, Gda, Gdap2, Gde1, Gdf11, Gdf15, Gdi1, Gdi2, Gdpgp1, Gem, Gemin5, Gemin7, Gen1, Get3, Get4, Gfer, Gfi1,
Gfm1, Gfm2, Gfod1, Gfpt1, Gfra1, Gfus, Gga2, Gga3, Ggact, Ggcx, Ggnbp2, Ggps1, Ggt6, Ggta1, Ghdc, Ghitm, Ghr, Gid4, Gid8, Gigyf2, Gimap1, Gimap3, Gimap4, Gimap6, Gimap7,
Gimap8, Gimap9, Ginm1, Gins1, Git1, Git2, Gja1, Gja3, Gja4, Gjb1, Gjb2, Gjc2, Gjc3, Gk, Glb1l, Glcci1, Glce, Gldc, Glg1, Gli2, Glis2, Glmn, Glmp, Glod4, Glrb,
Glrx, Glrx2, Glrx3, Glrx5, Gls, Gls2, Glt8d1, Gltp, Glud1, Glul, Glyctk, Glyr1, Gm10337, Gm1043, Gm10521, Gm12185, Gm20425, Gm20458, Gm20547, Gm20604, Gm20605, Gm20683, Gm20716, Gm21969, Gm21970,
Gm21985, Gm2663, Gm28035, Gm2a, Gm3636, Gm37240, Gm38431, Gm42715, Gm44502, Gm44503, Gm45062, Gm45713, Gm45799, Gm45928, Gm4841, Gm49027, Gm49339, Gm49361, Gm49368, Gm49378, Gm49405, Gm49416, Gm49486, Gm49510, Gm49711

microRNA: mmu-miR-15a-5p
